Organism: Saccharomyces cerevisiae
Source: YeastEnrichr library GO Biological Process 2018
Set type: genes annotated to a Gene Ontology biological process

Genes (13):
ADI1 THR1 SAM1 MET2 MET17 MET5 MET3 MET14 SAM2 MHT1 SAH1 MET4 SAM4

Gene set: sulfur amino acid metabolic process (GO:0000096)
